# positive regulation of hematopoietic stem cell migration

Organism: Canis lupus familiaris
Source: Gene Ontology annotations
Aspect: biological process
Evidence codes: IEA electronic annotation

Any process that activates or increases the frequency, rate or extent of hematopoietic stem cell migration.

Genes annotated directly (2):
- CCR2 (C-C motif chemokine receptor 2): involved in, IEA
- PTPRC (protein tyrosine phosphatase receptor type C): involved in, IEA

Identifier: GO:2000473
Synonyms: positive regulation of hemopoietic stem cell migration
Parent terms: is a positive regulation of cell migration; is a regulation of hematopoietic stem cell migration
Regulates: positively regulates hematopoietic stem cell migration
